Organism: Homo sapiens
Source: Enrichr library Enrichr Users Contributed Lists 2020
Set type: gene lists contributed by users
Resource: https://maayanlab.cloud/Enrichr

Genes (975):
LIPI, KIT, PCDH20, NRCAM, NOMO3, APOB, TEX35, SYNE2, PHOX2A, RC3H1, CBR4, PRKD1, LRRC17, ABCA13, MUC4, RNPC3, RPTOR, FRK, ALX1, SNX7, ARHGEF7, NAF1, ADGRB3, ASIC2, CNGA3,
HPS6, ZAP70, BAG3, SLIT3, ROBO1, TSGA10, ZDHHC21, CDH12, FOXF2, FOXQ1, ANKRD13D, TOR3A, CCDC166, NUBPL, SHD, FZD9, PURG, PLEKHB2, CMBL, TMEM161B, PRELID2, UTRN, CKB, SAMD9L, AP5Z1,
HS3ST3B1, PDGFA, IFT27, ZC3H13, MEMO1, RBMS3, KCNB2, EYA3, FAM135B, RASGRP3, ACACA, DLX6, MIR148A, CDK6, DCUN1D4, PNOC, HS3ST1, SPNS2, EPB42, SKAP2, CNTN4, SARDH, CHRNA7, DGKB, TCF21,
SMOC2, RGS17, NIPSNAP3A, TSPAN33, MYO10, MXD4, IGSF9B, GPR161, IFT38, C1GALT1, KRT84, CDADC1, FBXW4, SIRT6, FNBP1L, LARGE1, SLC10A2, STEAP1B, HS3ST4, NMRAL1, SLC30A6, KNDC1, PPP1R9A, SOX1, LSS,
UNC5D, DUSP18, P2RX1, EHHADH, ACTBL2, ANGPTL1, SLK, PGK2, ABCD2, IL33R, CALN1, VAV2, KRTAP19-1, GPR52, PANTR1, COL4A1, SIGLEC15, ST18, GALC, RPS14, AKAP6, CAPS2, ZFAT, CHL1, MPDZ,
WWOX, NAT1, PHTF2, CEP350, DBF4, PTCHD3, BMP3, ASAP1, DHX32, VWC2, SP140, NDEL1, SNTG1, BORCS6, MAML3, LIN28B, MPND, CDH5, SUV39H2, CRIM1, COMMD8, PRSS1, FOXP2, BTBD3, BBS9,
MYCN, NIPSNAP3B, ACAA2, GPATCH2L, BUB1, PCMTD1, LPIN1, MAMLD1, CYP2R1, VPS8, COBLL1, TRPC1, TMEM74, LRIT3, MTRR, VCL, SCN3A, THSD7A, CUZD1, MCAM, SMAP1, MYCBP2, VSX1, BBX, BAMBI,
ROBO4, GTF3C4, STIM2, ZFHX4, NPTX1, MTPN, GDAP1, SNX29, KRTAP19-5, IL1R1, STRIP2, GABRB3, GRM3, ATP2B1, RBM26, CBLL1, TRIM11, VPS37C, NOMO1, HNRNPLL, ELAVL4, FAM131B, B3GALT2, SPPL2B, PRSS2,
KLF8, MARK3, LRP1B, SCO1, KRTAP20-2, VCPIP1, MN1, KRTAP19-3, TOMT, SLC35B4, TNFSF4, TLR4, FZD1, ENAM, PRR30, ELOVL4, LYZL1, ETV6, NOVA1, SF3B2, SDC2, ENPEP, SYT4, LPIN2, FNDC1,
KLK1, SST, DISP1, PRIM2, ZFP90, CLDN8, VTI1A, FXYD6, NCAM2, SPINK5, PCDH7, RAG2, MBOAT1, CCL5, CHRNA10, GARNL3, ITPKA, SLC22A12, CENPA, CAMK4, KRT73, ALK, GRP, RFLNA, CSMD3,
THAP7, PCLO, DNAH5, PTPRN2, SDK1, MDFIC, EDEM3, MRPL30, THSD1, NRN1, CACNA2D1, CBLL2, PLB1, ADAMTS1, ANKRD16, COL11A1, XRCC3, SP140L, SCML4, PRPF19, NRIP1, ADAM12, CCDC42, BTBD16, GNA12,
FAM171A1, CFAP58, CYP11B2, PRKD3, MOK, KCNV1, SYTL5, RTP3, NYAP2, SCEL, THG1L, SMYD4, GRM7, TMSB10, DEGS2, LMO7, EN1, YIPF4, SPCS2, TBR1, ANKRD10, PEBP4, SNX4, RFK, LHFPL1,
RNF217, WDSUB1, FAM168A, LNP1, CASKIN2, PGA3, SORCS1, PTPRZ1, PAPPA2, ANO2, PENK, RAG1, COL22A1, TBC1D22A, SHISA2, CES5A, DAD1, MIR335, CETN1, AP1S3, LRGUK, ITPR3, DDX20, OSR1, DYNC1I1,
MYBBP1A, ANK3, ULK2, BBS1, DYNLL2, TRPA1, DCP2, GRIK4, SRSF7, SNX16, ATP1A3, CDH13, BARD1, ST3GAL3, CHURC1, RFC3, MAP4K1, MMP2, PPP1R3C, OPA1, PTPRD, SLC47A2, SPACA3, IL1B, OXR1,
MIR3059, COL18A1, KRTAP8-1, TMEM232, SLC6A15, PYCARD, FAM114A2, ANK1, OLFM4, CCDC190, PLXNA2, STAU2, HAS2, ARID1B, SGMS2, FERMT1, CR2, NSUN3, OCSTAMP, NTPCR, NEFM, ITGA2, ERICH6B, CPXM2, GNAI1,
CCDC85A, TPK1, KCTD16, MB21D2, TOX, GALNT14, CYYR1, MORF4L1, CD2AP, ARHGAP32, FAM81A, GRIA1, DUSP6, PTGES, CCND3, PALLD, NCK2, PLEKHG1, COMMD6, GLIS1, PLSCR5, DDX60, MRGPRX2, PLCB1, JAG1,
CD247, PCDH9, DTX4, RCVRN, MGST1, TNS3, ITK, CACNA1E, OCA2, SNAP25, ARSJ, GREM2, NRXN3, RPS13, KCNMB2, GABRG1, MREG, FBXO33, ZSWIM4, AGBL1, ATG16L2, MAP1LC3B2, TMEM107, KDM8, MEP1A,
DHX9, NOMO2, ANKRD50, MICALL2, MEP1B, GSTT4, ARRDC4, NTRK3, EPHA5, ELP3, CHST7, POLL, NEK8, CAPN3, NAT2, ATXN10, TMCO5B, PLA2R1, KCNQ5, NEK5, AKAP12, RYR3, ABL2, BCL11B, ZFYVE21,
CERS3, TFAP2B, ZWINT, EVX2, FBXL22, DPT, SLCO3A1, KHDRBS2, DAO, RGS7BP, VIP, SV2B, RBM6, NOL4L, AFAP1, PRG4, EGLN1, LRRC32, UMPS, HSPH1, PRPF8, SRSF3, RPS24, GABBR1, FOXJ2,
PLXNB2, SLC39A10, EIF5, BTRC, ZFP64, PCDH15, CDPF1, RBM5, CHRFAM7A, PDZRN3, FXYD2, DPPA4, MRO, HMCN1, KMT5B, PHLPP2, GSG1L2, MAP1LC3B, IRF8, MPPED1, ST3GAL1, ATG13, PTBP3, CNTNAP2, ARMCX2,
SPRY2, REV1, FOSL2, RHOG, FRY, COX7C, STRN, CSNK1G3, HNF4G, HTR1B, GBE1, MOCS2, APP, PKP2, LRTOMT, ERICH3, ENDOV, HHIPL2, TRPM6, SDHAF4, KBTBD12, GOT2, MCCC2, AASDHPPT, ARSK,
S1PR2, SLC25A21, NRSN1, TAF11, TSPAN8, EGLN3, ACACB, KLF12, TSN, BRINP1, DCC, BDP1, FRAT1, ADAM23, RTN4IP1, CLEC2L, SLC16A12, PGA5, INPP4B, DACT2, RP1, ARHGEF33, NOX3, LRIG3, ERMARD,
C2CD4B, TMEM132E, EHD3, SFR1, LIPM, NR2C2, LRRC52, TLL2, SLC1A2, MAP1B, NUDT12, PCDH18, DSEL, RXFP2, EMC7, ANKEF1, TWIST1, SORCS3, ICA1, UVRAG, ULBP2, TGFBR2, ACER3, FBXO30, GPAM,
GSTK1, LRFN3, MED13L, AGA, SSBP4, GRIN2D, EFR3A, FAM178B, GPD1, MEIS1, ADAMTS2, ASCC3, ARRDC3, DYRK1B, TLE4, TAF8, LHFPL3, OSTN, MYH2, EIF4B, SGCZ, TRIM52, ELN, GULP1, EP300,
SLC10A4, IQSEC3, OGFRL1, HS3ST3A1, MASP1, PLA2G4A, SOX6, KCND2, TC2N, KCNJ12, ZCRB1, FXYD6P3, EPM2A, GPATCH2, NABP1, BRINP3, CHST15, WNT5B, CYP2E1, CRYZ, P2RY2, TRAF2, FOXO1, SGSM2, NMNAT3,
CYP26A1, LEFTY2, RGS2, PIK3R5, PTCHD4, CTSC, PRSS3P2, COL3A1, ERC1, PIK3C3, MAK, STARD4, KRTAP19-6, NUS1, PGA4, CBLB, WWC1, OAT, STAC3, NUF2, CSF1R, KIZ, LRRTM4, MSRA, ABCC12,
CFTR, MYO3B, GPX4, GRM5, MYO1B, TTC19, WIF1, LOXHD1, SLC2A13, EVA1A, HS3ST5, EDIL3, ATRN, ANKS1B, TSHZ3, EXOC2, CDH19, MRGPRX3, CADM2, TMEM229A, TMEM45A, SLC47A1, SDHAF3, TMEM94, HECTD1,
RANBP17, FRAT2, SNX29P2, U2SURP, COBL, CRISP2, MKLN1, GLP2R, ZC3H7A, CPNE8, NATD1, NDFIP2, GRIK2, PYROXD2, A4GALT, PLEKHF2, DTYMK, CAMK2D, NHLH1, SCMH1, PFN2, ABI3BP, SPINK1, CCR3, CAPN13,
PLAU, ATP13A5, ACVR2A, B3GNT5, MEF2A, SLC9A9, OSTF1, TRPM5, ZDHHC24, NDUFA12, EXTL3, PTPN1, CASP12, ERBB4, NTNG2, RRAGB, SAMD8, ALKBH5, LRRC4C, ELMO1, CTTNBP2, CKAP2L, AKAP13, MRPS23, CLINT1,
DAPL1, RNASEL, FSCN1, CNOT8, UNC5C, FBXO8, PPP6R3, PCSK5, SP4, ADAMTSL3, PDE5A, EFHC1, KRT82, WSCD1, VPS13D, EFNA5, HSBP1, CYP11B1, COL8A1, PODXL, EPS8L3, PTN, TRA2B, KLHDC1, FCHO1,
SSR3, KCTD8, RD3, PTPRJ, STEAP1, SAXO1, CLPB, TTL, COPG2, ROBO2, TMEM196, CALHM2, PDLIM1, FAM20B, DERA, ATL2, LEFTY1, IER5, DACH1, ADGRF1, CDH11, MIR302B, CACNG3, CLEC2D, CCKBR,
BNIP3L, EPB41, BACH1, XKR4, DCBLD2, APOBEC4, ZZEF1, COXFA4, MYF5, FOXB1, SHISA6, CPD, SLC25A13, CNGB1, GRIK1, GNA14, MIR99B, PTGIS, FBLN5, HEMK2, NPL, KLF7, PRSS3, ST8SIA5, PIRT,
SLX4IP, SH3BP2, KYNU, ASGR1, LLPH, SLC35G1, DENND6B, PDE10A, CLVS1, ADCY9, MANEA, SOAT1, TLX1, HERC6, DOCK1, TMEM65, ACOXL, MYH1, INSR, TMPRSS15, MKKS, COMMD9, MIR744, IRAK1BP1, FEZ1,
MRPL50, CEP41, SLC22A8, RERG, SYT10, TSEN15, NUP62, PRKAR1B, TAGAP, TANC1, ENGASE, ULBP3, OPRL1, CHODL, EFNB2, FRYL, TMEM135, ULBP1, SLC7A14, PLS1, YPEL5, LNPEP, HEPACAM, GAS7, ST6GALNAC5,
DNAJB9, CIMIP4, DHRS4L1, ADAMTS5, GCKR, BICD1, GLCCI1, DNAH9, FLRT2, EMP1, EBF1, EDEM1, KCNMA1, PIK3CG, ITGB5, CTNND2, SLC7A11, MGAM, AKR1D1, NPBWR1, PPP1R13B, SSTR1, CDK14, PLAC1, FAM174A,
RGS18, ITGB8, DHRS4L2, TMEM174, LHX4, MDGA2, GRSF1, WLS, KIF13B, SLC22A3, GLRX5, YES1, RCE1, EPHB4, NPVF, FAM193A, CMTM6, KLC1, SLC26A5, ABRA, SLC25A24, CLIP4, NID2, LIX1, TRIM32,
FOXK1, TRPC2, GRHL1, ANKRD54, LYZL2, LOXL4, CDC42EP3, VWDE, SEZ6L, MAF, RAPGEF5, SEMA3C, PELO, GNAT3, STRAP, ZFPM2, INPP5F, TFEC, SYNGR2, BEGAIN, XYLT1, KIF26B, CITED2, RHOBTB2, GLUL,
IER5L, MIR214, TIAL1, FILIP1L, RXRG, ADORA2B, KCNJ18, RORB, DPCD, EPHA6, MAP2, DHRS4, TMT1B, CATSPER1, NVL, SMCHD1, RIMS1, MIR383, PRKAR2B, MRPL11, LYG1, STX6, TAB2, GNRHR, ACAP2,
RMI2, NPAS3, RNF2, PCGF5, STK32A, TRAF3, SEM1, ELFN1, ING4, SLC51A, PTGFRN, SETMAR, FAT4, ABCA1, CDH22, TMCC3, GABBR2, MRGPRD, FBN2, DNAH11, ITGAE, IL36R, CCDC50, BEND5, ARHGAP19

Gene set: Tg/Wt-Sig-Interval
